Disease: interstitial lung disease
Species: Mus musculus
Database: Rat Genome Database disease ontology annotations
Description: A lung disease that is characterized by inflammation and altered lung interstitium compromising pulmonary function and often has symptom shortness of breath, dyspnea, and/or cough.
Identifier: DOID:3082
Synonyms: alveolitis; diffuse parenchymal lung diseases; ILD; interstitial lung diseases; interstitial pneumonia; interstitial pneumonias
Parent terms: is a connective tissue disease; is a lung disease
Child terms with annotated genes: desquamative interstitial pneumonia (1); interstitial lung disease 1 (1); interstitial lung disease 2 (13); autoimmune interstitial lung, joint, and kidney disease (2); pneumoconiosis (108); granulomatosis with polyangiitis (10); pulmonary sarcoidosis (42); Langerhans-cell histiocytosis (1); idiopathic interstitial pneumonia (11); bronchiolitis obliterans (37); pulmonary fibrosis (267); extrinsic allergic alveolitis (34); Pulmonary Surfactant Metabolism Dysfunction 3 (2); Pulmonary Surfactant Metabolism Dysfunction 1 (4); Rajab Interstitial Lung Disease with Brain Calcifications (3); INTERSTITIAL LUNG AND LIVER DISEASE (1); Surfactant Dysfunction (3); Pulmonary Surfactant Metabolism Dysfunction 2 (2); Junctional Epidermolysis Bullosa 7, with Interstitial Lung Disease and Nephrotic Syndrome (1); Pulmonary Surfactant Metabolism Dysfunction 5 (1); radiation-induced lung injury (23); Goodpasture syndrome (52)
Further genes annotated only to more specific terms: 397
Evidence codes: IDA direct assay; IEP expression pattern; IMP mutant phenotype; ISO sequence orthology

Genes annotated directly (46):
- Cma1 (chymase 1, mast cell): ISO PMID:17334631
- Ccl2 (C-C motif chemokine ligand 2): ISO PMID:19615053; ISO PMID:20056091; ISO PMID:20404807 | treatment, ISO PMID:1387671
- Ccr5 (C-C motif chemokine receptor 5): ISO PMID:18383361
- Sftpc (surfactant associated protein C): IMP PMID:12519727; ISO PMID:11445799; ISO PMID:15756222; 1 more | susceptibility, ISO PMID:16423270
- Il18 (interleukin 18): IDA PMID:21257923; ISO PMID:20543002; ISO PMID:20601655
- Ctss (cathepsin S): ISO PMID:32515028
- Sftpb (surfactant associated protein B): ISO PMID:11445799; ISO PMID:18263595
- Fbxw11 (F-box and WD-40 domain protein 11): ISO from ClinVar PMID:25741868
- Hgf (hepatocyte growth factor): severity, ISO PMID:21520010
- Ccl5 (C-C motif chemokine ligand 5): IEP PMID:20089076
- Cxcl10 (C-X-C motif chemokine ligand 10): ISO PMID:19565490; ISO PMID:19816001
- Chit1 (chitinase 1): severity, ISO PMID:31092718
- Ccl17 (C-C motif chemokine ligand 17): ISO PMID:18276722
- Nos2 (nitric oxide synthase 2, inducible): ISO PMID:11789718
- Mpo (myeloperoxidase): ISO PMID:17643278
- Idua (iduronidase, alpha-L): ISO from ClinVar PMID:25741868
- Muc1 (mucin 1, transmembrane): ISO PMID:15088311; ISO PMID:19286849 | severity, ISO PMID:15654008
- Copa (coatomer protein complex subunit alpha): ISO from CTD PMID:25894502
- Il2 (interleukin 2): ISO PMID:21257923
- Bdnf (brain derived neurotrophic factor): ISO PMID:24691584
- Sod2 (superoxide dismutase 2, mitochondrial): ISO from CTD PMID:10673208
- Il17rb (interleukin 17 receptor B): ISO PMID:32686186
- Cd28 (CD28 antigen): ISO PMID:20030671
- Sftpa1 (surfactant associated protein A1): ISO PMID:11445799; ISO PMID:9216212
- Cxcl9 (C-X-C motif chemokine ligand 9): ISO PMID:19565490; ISO PMID:19816001
- Eng (endoglin): ISO from ClinVar PMID:25741868
- Il1a (interleukin 1 alpha): ISO PMID:1826836 | susceptibility, ISO PMID:12528118
- Ngf (nerve growth factor): ISO PMID:24691584
- Inpp5e (inositol polyphosphate-5-phosphatase E): ISO from ClinVar PMID:15786477
- Il4ra (interleukin 4 receptor, alpha): ISO PMID:15161635
- Tgfb1 (transforming growth factor, beta 1): ISO PMID:18846962
- Il1rn (interleukin 1 receptor antagonist): ISO PMID:20404807; ISO PMID:8342915
- Tlr9 (toll-like receptor 9): ISO PMID:18633634
- Ccr2 (C-C motif chemokine receptor 2): severity, ISO PMID:16095529
- Il17rc (interleukin 17 receptor C): ISO PMID:32686186
- Hmox1 (heme oxygenase 1): ISO PMID:11727267
- Kit (Kit proto-oncogene receptor tyrosine kinase): ISO PMID:15887294
- Sftpd (surfactant associated protein D): ISO PMID:19286849; ISO PMID:9216212
- Nr3c1 (nuclear receptor subfamily 3, group C, member 1): disease progression, ISO PMID:4028852
- Mmp9 (matrix metallopeptidase 9): ISO PMID:17643278; ISO PMID:20185904
- Ap3b1 (adaptor-related protein complex 3, beta 1 subunit): ISO PMID:22009278
- Fgf10 (fibroblast growth factor 10): ISO from ClinVar PMID:25741868
- Serpine1 (serine (or cysteine) peptidase inhibitor, clade E, member 1): susceptibility, ISO PMID:12765340
- Abca3 (ATP-binding cassette, sub-family A member 3): ISO PMID:15976379
- Farsb (phenylalanyl-tRNA synthetase, beta subunit): ISO from ClinVar
- Mybpc3 (myosin binding protein C, cardiac): ISO from ClinVar PMID:11499718
